adult head (part 3 of 6)
Drosophila melanogaster, Alliance of Genome Resources curated wild-type expression

Head of the adult organism.

Identifier: FBbt:00003007
Parent terms: is a head; is a adult tagma
Child terms with annotated genes: adult head segment (456); adult brain (1177); ocellar nerve (4); adult antennal nerve (10); adult pharyngeal nerve (3); accessory pharyngeal nerve (2); adult labial nerve (4); adult labial sensory neuron (27); adult maxillary nerve (3); adult external head (360); eye (358); head air sac (3); adult head sensillum (355); adult pericerebral fat mass (2); adult somatic muscle of head (10); adult labral nerve (1); adult frontal nerve (1)
Further genes annotated only to more specific terms: 715

Genes expressed here, continued:
- mRpL22: (adult stage, mass spec)
- Cyp6d5 (Cytochrome P450 6d5): (adult stage, mass spec)
- Sfxn2 (Sideroflexin 2): (adult stage, mass spec)
- Ncc69: (adult stage, mass spec); (adult stage, northern) PMID:17443808; 1 more
- CG4586: (adult stage, mass spec)
- CG7115 (uncharacterized protein): (adult stage, mass spec)
- CG5861: (adult stage, mass spec)
- LeuRS-m: (adult stage, mass spec)
- CG10841: (adult stage, mass spec)
- amon: (adult stage, mass spec)
- Act88F: (adult stage, mass spec)
- CG5541: (adult stage, mass spec)
- CG7985: (adult stage, mass spec)
- Arf4: (adult stage, mass spec)
- Ced-12: (adult stage, mass spec)
- eEF1delta (eukaryotic translation elongation factor 1 delta): (adult stage, mass spec)
- Cyp4d2: (adult stage, mass spec)
- alrm: (adult stage, mass spec)
- Gale (UDP-galactose 4'-epimerase): (adult stage, mass spec)
- CG14893: (adult stage, mass spec)
- mRpL30: (adult stage, mass spec)
- bark: (adult stage, mass spec)
- CG7611: (adult stage, mass spec)
- RpS20: (adult stage, mass spec)
- Mcad (Medium-chain acyl-CoA dehydrogenase): (adult stage, mass spec)
- 7B2: (adult stage, mass spec)
- hts: (adult stage, mass spec)
- CtsK1: (adult stage, mass spec)
- wgn: (adult stage, western) PMID:23544124
- Catsup: (adult stage, mass spec)
- CG7737: (adult stage, mass spec)
- CG13077: (adult stage, mass spec)
- Mal-A2: (adult stage, mass spec)
- CG1572: (adult stage, mass spec)
- Gcat: (adult stage, mass spec)
- MFS10: (adult stage, mass spec)
- TwdlE: (adult stage, mass spec)
- CG17508: (adult stage, mass spec)
- Mtap: (adult stage, mass spec)
- Pif1B: (adult stage, mass spec)
- LanB1: (adult stage, mass spec)
- Dis3l2: (adult stage, mass spec)
- Pgant35A: (adult stage, mass spec)
- Gdap2 (Gdap2): (adult stage, mass spec)
- eEF1gamma: (adult stage, mass spec)
- CG15211: (adult stage, mass spec)
- CG31098: (adult stage, mass spec)
- Cpsf160: (adult stage, mass spec)
- AMPdeam: (adult stage, mass spec)
- CG33306: (adult stage, mass spec)
- und: (adult stage, mass spec)
- ND-B12: (adult stage, mass spec)
- Fum1: (adult stage, mass spec)
- TM9SF4: (adult stage, mass spec)
- CG18508: (adult stage, mass spec)
- Cse1: (adult stage, mass spec)
- CG8026: (adult stage, mass spec)
- jar (jaguar): (adult stage, mass spec); (adult stage, protein expression) PMID:1429838
- nmdyn-D7: (adult stage, mass spec)
- LManII: (adult stage, mass spec)
- Dys: (adult stage, mass spec)
- betaTub85D: (adult stage, mass spec)
- Cyp318a1 (Cytochrome P450 318a1): (adult stage, mass spec)
- Fbp2: (adult stage, mass spec)
- Hsp83: (adult stage, mass spec)
- Gpxl: (adult stage, mass spec)
- Moca-cyp (Moca-cyp): (adult stage, mass spec)
- cry: (adult stage, RT-PCR) PMID:10063806; (adult stage, western) PMID:9845369; 4 more
- Tep4: (adult stage, mass spec)
- Arpc1: (adult stage, mass spec)
- CG8774: (adult stage, mass spec)
- Ptp99A: (adult stage, mass spec); (adult stage, northern) PMID:1657401
- Nmd3: (adult stage, mass spec)
- Grik: (adult stage, mass spec)
- GLS: (adult stage, mass spec)
- ACC: (adult stage, mass spec)
- AlaRS (Alanyl-tRNA synthetase): (adult stage, mass spec)
- Mic26-27: (adult stage, mass spec)
- GstE3 (Glutathione S transferase E3): (adult stage, mass spec)
- kkv: (adult stage, mass spec)
- Eglp2: (adult stage, mass spec)
- RpL7: (adult stage, mass spec)
- CG3663: (adult stage, mass spec)
- CG13404: (adult stage, mass spec)
- Lamtor4: (adult stage, mass spec)
- CG17121: (adult stage, mass spec)
- JhI-21: (adult stage, mass spec)
- CG8028: (adult stage, mass spec)
- numb: (adult stage, mass spec)
- ATPsynCF6: (adult stage, mass spec)
- crim (crimpled): (adult stage, mass spec)
- Sodh2: (adult stage, mass spec)
- Nup50: (adult stage, mass spec)
- Ntl: (adult stage, mass spec)
- AOX1: (adult stage, mass spec)
- Adsl: (adult stage, mass spec)
- CG9686 (uncharacterized protein): (adult stage, mass spec)
- KrT95D: (adult stage, mass spec)
- lap: (adult stage, mass spec)
- CG5721: (adult stage, mass spec)
- CG5382: (adult stage, mass spec)
- Picot: (adult stage, mass spec)
- Ppm1: (adult stage, mass spec)
- mRpL12: (adult stage, mass spec)
- cindr: (adult stage, mass spec)
- betaTub60D: (adult stage, mass spec)
- Su(var)205: (adult stage, RT-PCR) PMID:22737079
- CG5532: (adult stage, mass spec)
- eIF3a: (adult stage, mass spec)
- CG11267: (adult stage, mass spec)
- Urod: (adult stage, mass spec)
- Mal-B2: (adult stage, mass spec)
- alpha-Man-IIa: (adult stage, mass spec)
- sut4: (adult stage, mass spec)
- koi: (adult stage, mass spec)
- Pex14: (adult stage, mass spec)
- CG10657: (adult stage, mass spec)
- Inx7: (adult stage, mass spec)
- CG5653: (adult stage, mass spec)
- Cyp6a23: (adult stage, mass spec)
- Iris: (adult stage, mass spec)
- Spn42Da (Serpin 42Da): (adult stage, mass spec)
- Eglp4: (adult stage, mass spec)
- Acbp2: (adult stage, mass spec)
- CG7137: (adult stage, mass spec)
- Spn: (adult stage, mass spec)
- mv: (adult stage, mass spec)
- Mipp2: (adult stage, mass spec)
- CG31198: (adult stage, mass spec)
- apn: (adult stage, mass spec)
- S-Lap2: (adult stage, mass spec)
- RAF2: (adult stage, mass spec)
- Iml1: (adult stage, mass spec)
- CG4287: (adult stage, mass spec)
- dhd: (adult stage, mass spec)
- CG18301 (uncharacterized protein): (adult stage, mass spec)
- Karybeta3: (adult stage, mass spec)
- Ance: (adult stage, mass spec)
- Tim17b: (adult stage, mass spec)
- RpS8: (adult stage, mass spec)
- MYPT-75D: (adult stage, mass spec)
- CG8814: (adult stage, mass spec)
- kis: (adult stage, mass spec)
- Scsalpha2: (adult stage, mass spec)
- sNPF-R: (adult stage, northern) PMID:12887405; (adult stage, mass spec)
- beta-Spec: (adult stage, mass spec)
- dy: (adult stage, mass spec)
- Gprk2 (G protein-coupled receptor kinase 2): (adult stage, western) PMID:1662381; (adult stage, mass spec)
- CG9855: (adult stage, mass spec)
- CG1636: (adult stage, mass spec)
- Hsc70-4: (adult stage, mass spec)
- CG10638: (adult stage, mass spec)
- RpL7A: (adult stage, mass spec)
- Epac: (adult stage, mass spec)
- CG9003: (adult stage, mass spec)
- CG12355 (uncharacterized protein): (adult stage, mass spec)
- CG7627: (adult stage, mass spec)
- Arr1: (adult stage, mass spec)
- RpL15: (adult stage, mass spec)
- FucT6: (adult stage, mass spec)
- Alp13: (adult stage, mass spec)
- wfs1: (adult stage, mass spec)
- CG16787: (adult stage, mass spec)
- Myo95E: (adult stage, mass spec)
- mRpL16 (mitochondrial ribosomal protein L16): (adult stage, mass spec)
- RpS24: (adult stage, mass spec)
- lace: (adult stage, mass spec)
- Su(var)3-9: (adult stage, mass spec)
- ry: (adult stage, mass spec)
- CG44422: (adult stage, mass spec)
- Rpn9: (adult stage, mass spec)
- 140up (upstream of RpII140): (adult stage, mass spec)
- CG1246: (adult stage, mass spec)
- S-Lap4: (adult stage, mass spec)
- Adgf-A2: (adult stage, mass spec)
- Lnk: (adult stage, RT-PCR) PMID:20417156
- CG13048: (adult stage, mass spec)
- CG1440: (adult stage, mass spec)
- CG12723: (adult stage, mass spec)
- smal: (adult stage, mass spec)
- CG45002: (adult stage, mass spec)
- CG9304 (uncharacterized protein): (adult stage, mass spec)
- stol: (adult stage, mass spec)
- Vinc: (adult stage, mass spec)
- GramD1B: (adult stage, mass spec)
- Dref: (adult stage, mass spec)
- PQBP1: (adult stage, mass spec)
- CG9338: (adult stage, mass spec)
- CG18528: (adult stage, mass spec)
- CG10730: (adult stage, mass spec)
- Zir: (adult stage, mass spec)
- CG1637: (adult stage, mass spec)
- CG18493: (adult stage, mass spec)
- MsrA: (adult stage, mass spec)
- pst: (adult stage, mass spec)
- CG14540 (uncharacterized protein): (adult stage, mass spec)
- Tim9a: (adult stage, mass spec)
- CG7800: (adult stage, mass spec)
- muc: (adult stage, mass spec)
- Gfrl: (adult stage, mass spec)
- GstO3: (adult stage, mass spec)
- CG10029: (adult stage, mass spec)
- CG9921: (adult stage, mass spec)
- Aldh-III: (adult stage, mass spec)
- c12.2: (adult stage, mass spec)
- Pgant4: (adult stage, mass spec)
- Cyp9b2: (adult stage, mass spec)
- hoe1: (adult stage, mass spec)
- retm: (adult stage, mass spec)
- CG3597: (adult stage, mass spec)
- Rm62: (adult stage, mass spec); (adult stage, western) PMID:20196121
- Trc8: (adult stage, mass spec)
- CG9399: (adult stage, mass spec)
- Der-2: (adult stage, mass spec)
- CG4467: (adult stage, mass spec)
- CG45076: (adult stage, mass spec)
- LRR: (adult stage, mass spec)
- CG17841: (adult stage, mass spec)
- Bub3: (adult stage, mass spec)
- Tm1: (adult stage, in situ reporter); (adult stage, mass spec)
- Tsp42Ej: (adult stage, mass spec)
- RpS23: (adult stage, mass spec)
- Eaat2: (adult stage, northern) PMID:9989583; (adult stage, mass spec)
- mRpL13: (adult stage, mass spec)
- CG7024: (adult stage, mass spec)
- CG34461: (adult stage, mass spec)
- RhoGEF3: (adult stage, mass spec)
- alphaTub84B: (adult stage, mass spec); (adult stage, western) PMID:2492961; 1 more
- Sirup: (adult stage, mass spec)
- scramb2: (adult stage, mass spec)
- Mal-A5: (adult stage, mass spec)
- Pglym87: (adult stage, mass spec)
- Clc (Clathrin light chain): (adult stage, mass spec)
- l(2)gl: (adult stage, mass spec)
- RpL27: (adult stage, mass spec)
- CG33296: (adult stage, mass spec)
- Ssrp: (adult stage, mass spec)
- Pex13: (adult stage, mass spec)
- CG9849: (adult stage, mass spec)
- Lis-1: (adult stage, mass spec)
- Tango11: (adult stage, mass spec)
- DnaJ-1: (adult stage, mass spec)
- CG11095: (adult stage, mass spec)
- Tret1-2: (adult stage, mass spec)
- CG5966: (adult stage, mass spec)
- Rdl: (adult stage, transcript expression) PMID:8016117; (adult stage, mass spec)
- LpR1: (adult stage, mass spec)
- Polr1C (RNA polymerase I and III subunit C): (adult stage, mass spec)
- Rcc1: (adult stage, mass spec)
- babo: (adult stage, mass spec)
- CysRS (Cysteinyl-tRNA synthetase): (adult stage, mass spec)
- yl: (adult stage, mass spec)
- alc (alicorn): (adult stage, mass spec)
- Wwox: (adult stage, mass spec)
- TyrRS-m: (adult stage, mass spec)
- CG13603: (adult stage, mass spec)
- HP1b (Heterochromatin Protein 1b): (adult stage, RT-PCR) PMID:22737079
- CG32022: (adult stage, mass spec)
- Ogdh: (adult stage, mass spec)
- Hip1: (adult stage, mass spec)
- Rab2: (adult stage, mass spec)
- CG31344: (adult stage, mass spec)
- gw: (adult stage, mass spec)
- udt: (adult stage, mass spec)
- CG31705: (adult stage, mass spec)
- CG2187: (adult stage, mass spec)
- Oatp58Da: (adult stage, mass spec)
- Dpck: (adult stage, mass spec)
- Gss1: (adult stage, mass spec)
- Atg1: (adult stage, RT-PCR) PMID:18059160
- pic: (adult stage, mass spec)
- eff: (adult stage, mass spec)
- Ent1: (adult stage, mass spec)
- Acsx3: (adult stage, mass spec)
- mRpL42: (adult stage, mass spec)
- Acox57D-p: (adult stage, mass spec)
- Mst27D: (adult stage, mass spec)
- AspRS-m: (adult stage, mass spec)
- Appl: (adult stage, mass spec)
- I-2: (adult stage, northern) PMID:10587451
- rush: (adult stage, mass spec)
- Mtpbeta (Mitochondrial trifunctional protein beta subunit): (adult stage, mass spec)
- CG42788: (adult stage, mass spec)
- CG10311: (adult stage, mass spec)
- CG12910: (adult stage, mass spec)
- RhoGEF2 (Rho guanine nucleotide exchange factor 2): (adult stage, mass spec)
- CG1494: (adult stage, mass spec)
- CG7886 (uncharacterized protein): (adult stage, mass spec)
- jeb: (adult stage, mass spec)
- Dnz1: (adult stage, mass spec)
- CG6665: (adult stage, mass spec)
- MICU3: (adult stage, mass spec)
- ND-SGDH: (adult stage, mass spec)
- Amnionless: (adult stage, mass spec)
- CG18258: (adult stage, mass spec)
- CAP: (adult stage, mass spec)
- EndoB: (adult stage, mass spec)
- alien: (adult stage, mass spec)
- Hasp: (adult stage, mass spec)
- RpS13 (Ribosomal protein S13): (adult stage, mass spec)
- Papss: (adult stage, mass spec)
- alt: (adult stage, mass spec)
- Vha44: (adult stage, mass spec)
- Nup93-2: (adult stage, mass spec)
- CG7071: (adult stage, mass spec)
- nudC: (adult stage, mass spec)
- CG13047: (adult stage, mass spec)
- Pex11ab: (adult stage, mass spec)
- Slc45-1: (adult stage, mass spec)
- PIG-S: (adult stage, mass spec)
- TER94: (adult stage, mass spec)
- Qsox1: (adult stage, mass spec)
- CG10939: (adult stage, mass spec)
- CG31680: (adult stage, mass spec)
- mtd: (adult stage, mass spec)
- sll: (adult stage, mass spec)
- tweek: (adult stage, mass spec)
- Spred: (adult stage, mass spec)
- CG31663: (adult stage, mass spec)
- sicily: (adult stage, mass spec)
- CG4168: (adult stage, mass spec)
- Pp1alpha-96A: (adult stage, mass spec)
- CG30291: (adult stage, mass spec)
- Uev1A: (adult stage, mass spec)
- CG5107: (adult stage, mass spec)
- CG2519: (adult stage, mass spec)
- CG31343: (adult stage, mass spec)
- Ahcy: (adult stage, mass spec)
- Vps16A: (adult stage, mass spec)
- Acsf3: (adult stage, mass spec)
- AsnRS-m: (adult stage, mass spec)
- CG5447: (adult stage, mass spec)
- Fer1HCH: (adult stage, mass spec); (adult stage, RT-PCR) PMID:20565922; 1 more
- Ac76E: (adult stage, mass spec)
- l(3)87Df: (adult stage, mass spec)
- CG9498: (adult stage, mass spec)
- CkIalpha: (adult stage, mass spec)
- Sfp35C: (adult stage, mass spec)
- CG40485: (adult stage, mass spec)
- bma: (adult stage, mass spec)
- rhea: (adult stage, mass spec)
- CG7083 (uncharacterized protein): (adult stage, mass spec)
- CalpB: (adult stage, mass spec)
- dlp: (adult stage, mass spec)
- Zw10 (Zeste-white 10): (adult stage, mass spec)
- Pex3: (adult stage, mass spec)
- alpha-Est7: (adult stage, mass spec); (day 1 of adulthood, northern) PMID:12974951
- anon-96Fa: (adult stage, northern) PMID:2276620
- Nrx-1: (adult stage, mass spec); (adult stage, western) PMID:23352167
- Coq7: (adult stage, mass spec)
- mfas: (adult stage, mass spec)
- Gip: (adult stage, mass spec)
- Prx5: (adult stage, mass spec)
- Pi4KIIIalpha: (adult stage, mass spec)
- Alg14: (adult stage, mass spec)
- nmd: (adult stage, mass spec)
- CG1307: (adult stage, mass spec)
- Ccm3 (Cerebral cavernous malformation 3): (adult stage, mass spec)
- Fic: (adult stage, mass spec)
- Ube4A: (adult stage, mass spec)
- wdp: (adult stage, mass spec)
- Oatp58Db: (adult stage, mass spec)
- Acyp2: (adult stage, mass spec)
- Hmt-1: (adult stage, mass spec)
- CG33281: (adult stage, mass spec)
- Tailor: (adult stage, mass spec)
- bt: (adult stage, mass spec)
- mthl4: (adult stage, mass spec)
- Tango9: (adult stage, mass spec)
- CG3106: (adult stage, mass spec)
- gom: (adult stage, mass spec)
- RpL3: (adult stage, mass spec)
- Bacc: (adult stage, mass spec)
- CG10237: (adult stage, mass spec)
- lqfR: (adult stage, mass spec)
- ND-B22: (adult stage, mass spec)
- sn: (adult stage, mass spec)
- Nup35: (adult stage, mass spec)
- Mpcp2 (Mitochondrial phosphate carrier protein 2): (adult stage, mass spec)
- Cpr49Aa: (adult stage, mass spec)
- CG2269: (adult stage, mass spec)
- Cyp12e1: (adult stage, mass spec)
- eIF3e: (adult stage, mass spec)
- GstE12: (adult stage, mass spec)
- PlexA: (adult stage, mass spec)
- stv: (adult stage, mass spec)
- CG13928: (adult stage, mass spec)
- Dscam1: (adult stage, mass spec)
- CG12746: (adult stage, mass spec)
- CG5646: (adult stage, mass spec)
- CG18808: (adult stage, mass spec)
- dco: (adult stage, mass spec); (adult stage, western) PMID:14701759
- comt: (adult stage, mass spec); (adult stage, western) PMID:11389191
- Yif1: (adult stage, mass spec)
- Naxd: (adult stage, mass spec)
- CG32984: (adult stage, mass spec)
- DAAM: (adult stage, mass spec)
- vib: (adult stage, mass spec)
- CG11089: (adult stage, mass spec)
- mud: (adult stage, mass spec)
- Spn28Da: (adult stage, mass spec)
- Myo61F: (adult stage, mass spec)
- Rpn13: (adult stage, mass spec)
- CG3246: (adult stage, mass spec)
- CG9297: (adult stage, mass spec)
- CG13671: (adult stage, mass spec)
- Ero1L: (adult stage, mass spec)
- Lon: (adult stage, mass spec)
- Nmdmc (NAD-dependent methylenetetrahydrofolate dehydrogenase): (adult stage, mass spec)
- Hn: (adult stage, western) PMID:1371286; (adult stage, western) PMID:26974346; 2 more
- Mcr: (adult stage, mass spec)
- CG31787: (adult stage, mass spec)
- Prosbeta7 (Proteasome beta7 subunit): (adult stage, mass spec)
- GABPI: (adult stage, mass spec)
- Yp2: (adult stage, mass spec)
- CG8128: (adult stage, mass spec)
- Ho (Heme oxygenase): (adult stage, mass spec)
- tara: (adult stage, western) PMID:26096977
- ATPsynCF6L: (adult stage, mass spec)
- CG33169: (adult stage, mass spec)
- VhaM9.7-b: (adult stage, mass spec)
- CG5793: (adult stage, mass spec)
- emb: (adult stage, mass spec)
- Act79B: (adult stage, mass spec)
- Duox (Dual oxidase): (adult stage, mass spec)
- EndoGI: (adult stage, mass spec)
- Prm: (adult stage, mass spec)
- CG31523: (adult stage, mass spec)
- RpL8: (adult stage, mass spec)
- DhpD: (adult stage, mass spec)
- Cpsf73 (Cleavage and polyadenylation specificity factor 73): (adult stage, mass spec)
- Alg2: (adult stage, mass spec)
- CG7497: (adult stage, mass spec)
- CG7900: (adult stage, mass spec)
- CG5335: (adult stage, mass spec)
- Zip48C: (adult stage, mass spec)
- Sumo: (adult stage, mass spec)
- Sf3b2: (adult stage, mass spec)
- Pex10: (adult stage, mass spec)
- fidipidine: (adult stage, mass spec)
- CSN4: (adult stage, mass spec)
- Zpr1: (adult stage, mass spec)
- Ptp52F: (adult stage, mass spec)
- alpha-Cat: (adult stage, mass spec)
- bbc: (adult stage, mass spec)
- CG34396: (adult stage, mass spec)
- HisCl1: (adult stage, mass spec); (adult stage, RT-PCR) PMID:11753412
- CG12926: (adult stage, mass spec)
- Rnf11: (adult stage, mass spec)
- Cp36 (Chorion protein 36): (adult stage, mass spec)
- CCT2: (adult stage, mass spec)
- l(3)76BDm: (adult stage, mass spec)
- PGAP1: (adult stage, mass spec)
- Bbd: (adult stage, mass spec)
- Graf (GTPase regulator associated with FAK): (adult stage, mass spec)
- Hsp110: (adult stage, mass spec)
- PGRP-SB1: (adult stage, mass spec)
- CG32669: (adult stage, mass spec)
- l(1)G0320: (adult stage, mass spec)
- homer: (adult stage, western) PMID:11784787; (adult stage, mass spec)
- Nos: (adult stage, northern) PMID:7568075
- Tdrd3: (adult stage, mass spec)
- Tom40: (adult stage, mass spec)
- ScsbetaG: (adult stage, mass spec)
- MESR3: (adult stage, mass spec)
- Shawn: (adult stage, mass spec)
- mRpL1: (adult stage, mass spec)
- Irk3: (adult stage, mass spec)
- Eno: (adult stage, mass spec)
- mtm: (adult stage, mass spec)
- Cln7: (adult stage, mass spec)
- COX6B: (adult stage, mass spec)
- CG9427: (adult stage, mass spec)
- Tsp96F: (adult stage, mass spec)
- CG10576: (adult stage, mass spec)
- CG9674: (adult stage, mass spec)
- CG18659: (adult stage, mass spec)
- CG4230: (adult stage, mass spec)
- eIF4H1: (adult stage, mass spec)
- mRpL18: (adult stage, mass spec)
- mAChR-C: (adult stage, RT-PCR) PMID:27003873
- mat: (adult stage, mass spec)
- Cerk: (adult stage, mass spec)
- l(3)mbn: (adult stage, mass spec)
- SH3PX1: (adult stage, mass spec)
- Hpd: (adult stage, mass spec)
- CG7382: (adult stage, mass spec)
- CG18249 (uncharacterized protein): (adult stage, mass spec)
- CG18284: (adult stage, mass spec)
- rept: (adult stage, mass spec)
- Zip102B: (adult stage, mass spec)
- CG9411 (uncharacterized protein): (adult stage, mass spec)
- anon-64Be: (adult stage, northern) PMID:7789768
- RhoGAP92B: (adult stage, mass spec)
- CG6726: (adult stage, mass spec)
- Spn88Ea: (adult stage, mass spec)
- rho-5: (adult stage, mass spec)
- Flo2: (adult stage, mass spec)
- FarO: (adult stage, mass spec)
- Naa35: (adult stage, mass spec)
- levy: (adult stage, mass spec)
- CG34228: (adult stage, mass spec)
- Eaat1: (adult stage, mass spec); (adult stage, western) PMID:16838372; 1 more
- enc: (adult stage, mass spec)
- Ih: (adult stage, mass spec)
- fipi: (adult stage, mass spec)
- CG15221: (adult stage, mass spec)
- Snx1: (adult stage, mass spec)
- waw: (adult stage, mass spec)
- CG32500: (adult stage, mass spec)
- CG11891: (adult stage, mass spec)
- CG15922: (adult stage, mass spec)
- mRpS25 (mitochondrial ribosomal protein S25): (adult stage, mass spec)
- TfIIS: (adult stage, mass spec)
- slf: (adult stage, mass spec)
- CG31445: (adult stage, mass spec)
- Rpt3: (adult stage, mass spec)
- Bcat: (adult stage, mass spec)
- Synd: (adult stage, mass spec); (adult stage, western) PMID:19059483
- CG12576: (adult stage, mass spec)
- CG5043: (adult stage, mass spec)
- Frq1: (adult stage, mass spec)
- PIG-T: (adult stage, mass spec)
- CG4950 (uncharacterized protein): (adult stage, mass spec)
- OtopLc: (adult stage, mass spec)
- mEFG1: (adult stage, mass spec)
- Reg-20: (adult stage, northern) PMID:8749395
- Reg-15: (adult stage, northern) PMID:8749395
- UQCR-14L: (adult stage, mass spec)
- mdy (midway): (adult stage, mass spec)
- SkpA: (adult stage, mass spec)
- Hsp23: (adult stage, mass spec)
- PIG-F: (adult stage, mass spec)
- Exo84 (Exocyst 84): (adult stage, mass spec)
- CG16974: (adult stage, mass spec)
- OtopLa: (adult stage, mass spec)
- CG12990: (adult stage, mass spec)
- swm (second mitotic wave missing): (adult stage, mass spec)
- twin: (adult stage, mass spec)
- Dolk (Dolichol kinase): (adult stage, mass spec)
- Saf-B (Scaffold attachment factor B): (adult stage, RT-PCR) PMID:20422039; (adult stage, mass spec)
- Dop2R: (adult stage, mass spec)
- ATPsynE: (adult stage, mass spec)
- MME1: (adult stage, mass spec)
- CG31087: (adult stage, mass spec)
- CG4678: (adult stage, mass spec)
- CG16953: (adult stage, mass spec)
- CG8389: (adult stage, mass spec)
- CG5339: (adult stage, mass spec)
- CG3699: (adult stage, mass spec)
- CG8673 (uncharacterized protein): (adult stage, mass spec)
- CRMP: (adult stage, mass spec)
- ECSIT: (adult stage, mass spec)
- nec: (adult stage, mass spec)
- EndoU: (adult stage, mass spec)
- ClC-b (Chloride channel-b): (adult stage, mass spec)
- trp: (adult stage, RNA in situ) PMID:3933112; (adult stage, western) PMID:23352167; 2 more
- Frq2: (adult stage, mass spec)
- Vha68-1: (adult stage, mass spec)
- CG9864 (uncharacterized protein): (adult stage, mass spec)
- Coq2: (adult stage, mass spec)
- mRpL23: (adult stage, mass spec)
- mRpL47: (adult stage, mass spec)
- Cog4: (adult stage, mass spec)
- CG18418 (uncharacterized protein): (adult stage, mass spec)
- Aldh7A1: (adult stage, mass spec)
- ArfGAP3: (adult stage, mass spec)
- CG8209: (adult stage, mass spec)
- Rab32: (adult stage, mass spec)
- QC: (adult stage, mass spec)
- Ref1: (adult stage, mass spec)
- Dop1R1: (adult stage, mass spec)
- Impbeta11 (Importin beta11): (adult stage, western) PMID:20392948
- CG10802: (adult stage, mass spec)
- Hsp60C: (adult stage, mass spec)
- Ae2: (adult stage, mass spec)
- Phm: (adult stage, mass spec)
- CG13907: (adult stage, mass spec)
- BI-1: (adult stage, mass spec)
- CG1635: (adult stage, mass spec)
- Prx6c: (adult stage, mass spec)
- CG4462: (adult stage, mass spec)
- CG5342: (adult stage, mass spec)
- Ras64B: (adult stage, mass spec)
- lectin-46Ca: (adult stage, mass spec)
- rl: (adult stage, mass spec)
- CG15629: (adult stage, mass spec)
- CG7408: (adult stage, mass spec)
- CG9254 (uncharacterized protein): (adult stage, mass spec)
- Cog3: (adult stage, mass spec)
- VGAT: (adult stage, northern) PMID:17443808; (adult stage, western) PMID:20435823; 1 more
- Adk2 (Adenosine kinase 2): (adult stage, mass spec)
- Slob: (adult stage, western) PMID:15005796
- CG8500: (adult stage, mass spec)
- otk: (adult stage, mass spec)
- CG9119: (adult stage, mass spec)
- Cyp9b1: (adult stage, mass spec)
- Cftr: (adult stage, mass spec)
- Efa6: (adult stage, mass spec)
- foi: (adult stage, mass spec)
- AGBE: (adult stage, mass spec)
- gskt: (adult stage, mass spec)
- sif: (adult stage, mass spec)
- CG7582: (adult stage, mass spec)
- Upf1: (adult stage, mass spec)
- Pngl (PNGase-like): (adult stage, mass spec)
- CG8888: (adult stage, mass spec)
- CG6330: (adult stage, mass spec)
- Coq5: (adult stage, mass spec)
- Cals: (adult stage, mass spec)
- CG9257: (adult stage, mass spec)
- NAAT1: (adult stage, northern) PMID:17443808; (adult stage, mass spec)
- Lsp2: (adult stage, mass spec); (adult stage, RNA in situ) PMID:2227091
- CG3164: (adult stage, mass spec)
- boca: (adult stage, mass spec)
- ND-MNLL: (adult stage, mass spec)
- S-Lap7: (adult stage, mass spec)
- psidin: (adult stage, mass spec)
- SmydA-7: (adult stage, mass spec)
- rogdi: (adult stage, mass spec)
- jef: (adult stage, mass spec)
- RabX4: (adult stage, mass spec)
- CG7724: (adult stage, mass spec)
- opm: (adult stage, mass spec)
- Slh (SLY-1 homologous): (adult stage, mass spec)
- CG11382: (adult stage, mass spec)
- Mpcp1: (adult stage, mass spec)
- Cyp6a18 (Cytochrome P450 6a18): (adult stage, mass spec)
- PPO2: (adult stage, mass spec)
- CG10126 (uncharacterized protein): (adult stage, mass spec)
- Syx5: (adult stage, mass spec)
- cass: (adult stage, mass spec)
- mRpL33: (adult stage, mass spec)
- Pop2: (adult stage, mass spec)
- SmE: (adult stage, mass spec)
- CG1316: (adult stage, mass spec)
- Uros2: (adult stage, mass spec)
- CG31751: (adult stage, mass spec)
- CG15012: (adult stage, mass spec)
- Gat: (adult stage, northern) PMID:17443808; (adult stage, mass spec)
- CG12547: (adult stage, mass spec)
- Nmdar2: (adult stage, western) PMID:17982450; (adult stage, mass spec)
- Decay: (adult stage, mass spec)
- VhaSFD: (adult stage, mass spec)
- Mipp1: (adult stage, mass spec)
- mRpS5: (adult stage, mass spec)
- slgA: (adult stage, mass spec)
- CG6230: (adult stage, mass spec)
- CG3408: (adult stage, mass spec)
- CG5916: (adult stage, mass spec)
- HP1c: (adult stage, RT-PCR) PMID:22737079
- Den1: (adult stage, mass spec)
- CG42542 (uncharacterized protein): (adult stage, mass spec)
- AnxB9: (adult stage, mass spec)
- Cyp6a17: (adult stage, mass spec)
- Sec31: (adult stage, mass spec)
- Tsp5D: (adult stage, mass spec)
- ome: (adult stage, mass spec)
- ssp6: (adult stage, mass spec)
- Dg: (adult stage, mass spec)
- CG1924: (adult stage, mass spec)
- drpr: (adult stage, mass spec)
- CG14096: (adult stage, mass spec)
- Ccp84Ag: (adult stage, mass spec)
- Wbp2: (adult stage, mass spec)
- Psn: (adult stage, mass spec); (adult stage, western) PMID:10662508
- Ipo9: (adult stage, mass spec)
- Jheh1: (adult stage, mass spec)
- Tsp42Eg: (adult stage, mass spec)
- CG13124: (adult stage, mass spec)
- Ctns: (adult stage, mass spec); (adult stage, northern) PMID:17443808
- Zn72D: (adult stage, mass spec)
- Cyp6u1: (adult stage, mass spec)
- Rim2: (adult stage, mass spec)
- puml: (adult stage, mass spec)
- Dlic: (adult stage, mass spec)
- Tsp42Ed (Tetraspanin 42Ed): (adult stage, mass spec)
- sgg: (adult stage, mass spec)
- lncRNA:CRG: (adult stage, northern) PMID:23074190; (adult stage, RT-PCR) PMID:23074190
- CatB: (adult stage, mass spec)
- CG12237: (adult stage, mass spec)
- CCT8: (adult stage, mass spec)
- Invadolysin: (adult stage, mass spec)
- CG4520: (adult stage, mass spec)
- Gnf1: (adult stage, mass spec)
- CG13293: (adult stage, mass spec)
- alpha-Est3: (day 1 of adulthood, northern) PMID:12974951
- row: (adult stage, mass spec)
- CG8726: (adult stage, mass spec)
- aru: (adult stage, mass spec); (adult stage, western) PMID:21658589
- hppy: (adult stage, mass spec)
- CG43658: (adult stage, mass spec)
- AnxB10: (adult stage, mass spec)
- CG9150: (adult stage, mass spec)
- uif: (adult stage, mass spec)
- CG6766: (adult stage, mass spec)
- Pvr: (adult stage, mass spec)
- CaBP1: (adult stage, mass spec)
- CG16854: (adult stage, mass spec)
- Cyp6a9: (adult stage, mass spec)
- COX7C: (adult stage, mass spec)
- fest: (adult stage, mass spec)
- Reg-13: (adult stage, northern) PMID:8749395
- CG6470: (adult stage, mass spec)
- Dhx15 (DEAH-box helicase 15): (adult stage, mass spec)
- sim: (adult stage, RT-PCR) PMID:21945234
- CG13044: (adult stage, mass spec)
- CG11999: (adult stage, mass spec)
- CG1801: (adult stage, mass spec)
- Acadvl: (adult stage, mass spec)
- CG14669: (adult stage, mass spec)
- CG33298: (adult stage, mass spec)
- CG7766: (adult stage, mass spec)
- Prosalpha3: (adult stage, mass spec)
- Lsd-1: (adult stage, mass spec)
- D2hgdh: (adult stage, mass spec)
- GCS2alpha: (adult stage, mass spec)
- MFS3: (adult stage, mass spec)
- CG43346: (adult stage, mass spec)
- bdg: (adult stage, northern) PMID:17443808
- Gmd: (adult stage, mass spec)
- mrj: (adult stage, mass spec)
- CG32694: (adult stage, mass spec)
- CG11600: (adult stage, mass spec)
- CG33228: (adult stage, mass spec)
- AP-1gamma: (adult stage, mass spec)
- AsnRS: (adult stage, mass spec)
- S-Lap1: (adult stage, mass spec)
- CG3793: (adult stage, mass spec)
- CG4836 (uncharacterized protein): (adult stage, mass spec)
- CG1371: (adult stage, mass spec)
- elav: (adult stage, mass spec)
- CG7556: (adult stage, mass spec)
- Tektin-C (Tektin C): (adult stage, mass spec)
- CkIIbeta: (adult stage, mass spec)
- Pcyt1: (adult stage, mass spec)
- Trx2 (Thioredoxin 2): (adult stage, mass spec)
- P5cr-2: (adult stage, mass spec)
- x16: (adult stage, mass spec)
- thoc7: (adult stage, mass spec)
- Jon99Ciii (Jonah 99Ciii): (adult stage, mass spec)
- Gmppa: (adult stage, mass spec)
- UQCR-11: (adult stage, mass spec)
- Cdk5 (Cyclin-dependent kinase 5): (adult stage, mass spec)
- Antdh: (adult stage, mass spec)
- p38a: (adult stage, mass spec)
- CSN7: (adult stage, mass spec)
- CG7950: (adult stage, mass spec)
- fau: (adult stage, mass spec)
- bel: (adult stage, mass spec)
- CG3213 (uncharacterized protein): (adult stage, mass spec)
- Ugalt: (adult stage, mass spec)
- Helz: (adult stage, mass spec)
- mRpS18C: (adult stage, mass spec)
- Cyfip: (adult stage, mass spec)
- CG11679: (adult stage, mass spec)
- ND-B14.7: (adult stage, mass spec)
- UK114: (adult stage, mass spec)
- Ugt37B1: (adult stage, mass spec)
- SLIRP1: (adult stage, mass spec)
- CG11034: (adult stage, mass spec)
- Got1: (adult stage, mass spec)
- CG14764: (adult stage, mass spec)
- CG42307: (adult stage, mass spec)
- ATPsynO: (adult stage, mass spec)
- Dhc36C: (adult stage, mass spec)
- Fuca: (adult stage, mass spec)
- PMP34: (adult stage, mass spec)
- pit: (adult stage, mass spec)
- Gbeta13F: (adult stage, mass spec); (adult stage, RT-PCR) PMID:20047983
- fiz: (adult stage, mass spec)
- lost: (adult stage, mass spec)
- Asph: (adult stage, mass spec)
- Cyp4d21: (adult stage, mass spec)
- Gp150: (adult stage, mass spec)
- COX6AL2: (adult stage, mass spec)
- Reg-10: (adult stage, northern) PMID:8749395
- Yp1: (adult stage, mass spec)
- Pka-R2: (adult stage, mass spec)
- CG14294: (adult stage, mass spec)
- Rbp1: (adult stage, mass spec)
- CG4476: (adult stage, northern) PMID:17443808
- NaPi-III: (adult stage, mass spec)
- Dpp10: (adult stage, mass spec)
- CG7990: (adult stage, mass spec)
- CG42564: (adult stage, mass spec)
- LManVI: (adult stage, mass spec)
- CG6650: (adult stage, mass spec)
- Lnpk: (adult stage, mass spec)
- acs: (adult stage, mass spec)
- ZnT49B: (adult stage, mass spec)
- P5CS: (adult stage, mass spec)
- Lmpt: (adult stage, mass spec)
